Transcription factor: ZKSCAN2 (zinc finger with KRAB and SCAN domains 2)
Species: Homo sapiens
Database: ChEA3, ARCHS4 co-expression library
Content: the 300 genes whose expression follows the factor's most closely across public RNA-seq samples

Co-expressed genes (300):
MTND4LP3, SEPHS1P1, RASAL2, NREP, MAP1B, KLF4P1, AK3P3, DPYSL5, CBX5, TUBB, FNBP1L, CEP170, CRMP1, TUBA1A, VIP, RBFOX2, TUBB2B, FIGN, ROBO1, ACVR2B, CYP1D1P, IGF2BP1, DCAF7, KDM1A, EPB41L5,
ZNF608, CKAP5, ST8SIA2, ADD2, CDH2, CAMSAP1, ZNF250, KLHL23, QSER1, MAP2, MAGED4B, TTC3, DPYSL2, SMARCC1, ZNF204P, CBX1, HMGCR, SALL2, NSD2, ZNF532, MYH10, PHF21B, RNF17, PIK3R3, NDUFB4P3,
SOX12, MSH6, DPYSL3, TUBB3, HDAC2, SOX11, NKAIN1, B2M, ZNF618, KDM5B, DCX, ENAH, TEX15, CHD7, AKT3, ABI2, FZD3, HSF2, NASP, CAPRIN1, CLASP1, TNPO1, KIF1B, KIDINS220, TMSB15A,
ZNF391, TNKS, TP53BP1, MN1, TSPYL6, NBEA, GTF3C4, SERF2, HNRNPA1, ARPC1B, INA, GTF2I, OAZ1, SFPQ, NINL, CHD4, TICRR, ITM2B, MYL12A, SBNO1, TAGLN2, ZMYM4, MAP6, IPO5, TENM3,
USP22, MLLT11, MSANTD3-TMEFF1, LRCH2, RCOR2, AUTS2, ADNP, STMN2, TET1, STMN1, NUDT11, LRP6, XPO1, VAMP8, MYEF2, CECR2, BPTF, ZFHX4, YWHAE, PLEKHA8, ATAT1, NEO1, CBX2, ADGRL2, HMGCS1,
GLYATL1P2, PGAP1, CXADR, NCAM1, TMEM178B, MAGED4, TMPO, MAGI1, ELAVL4, PTPRD, CNTNAP2, CLASP2, MARCKSL1, TSPO, PSMB10, SH3BGRL3, HLA-E, MIB1, MACROH2A2, HNRNPU, ARHGDIB, PCDHB2, DNA2, NUDT21, SUPT16H,
PHIP, TMEFF1, MAGEC2, FOXG1, S100A11, ANXA11, EIF4G2, PRR13, TCAF1, CYBA, MAGED1, ZNF286A, DAZAP2, ANK2, CACHD1, VANGL2, PRKDC, DHX9, GSK3B, SEPTIN3, SQLE, CEP95, RUFY3, DPYSL4, KIF21A,
MARCHF6, SMC3, HACD3, CIB1, DYNC1I2, POLD4, NONO, KIAA1549, ATP6V0E1, ZNF629, PFN1, ZNF606, MTMR4, SETD5, TAOK1, CCNJ, CDC25A, FUBP1, EMP3, UBFD1, IGF2BP3, PHF6, GREB1L, MPDZ, XPR1,
GLI3, EPHA7, HSDL1, PSME1, ZDBF2, GPC2, TIGD2, CD53, KCNA1, ZBTB39, GMFG, PBX1, PSMB8, GSTK1, DACH1, PANK3, BCLAF1, CSRNP3, POGZ, TMBIM1, PPM1E, HUWE1, LRRN1, BCL9, PRRC2B,
STOX2, KIF5C, TOPAZ1, PTPRG, IL17RD, TUB, USP49, HLA-A, SBK1, CRACD, TXNDC16, CCNT2, GATAD2B, CAND1, ARPC4, OSTF1, MVP, STAT6, GDAP1L1, DYNC1H1, RUNX1T1, PFN2, AGAP1, CCDC88A, RPRD1A,
FAT3, PATZ1, HAUS6, ILF3, DAB1, ARHGAP21, GSTA4, WDR19, YLPM1, GSDMD, CASK, ADGRL3, TRIM24, GUK1, ATXN7L3B, ACLY, PTPRS, DICER1, ELAVL2, TENM4, CDON, YEATS2, DZIP3, BRCA2, PLP2,
HNRNPA0, ARID1A, S100A10, WSB1, RAC2, WNK3, SOX1, NOVA1, PYCARD, PSIP1, TRIM2, HELLS, TRIM36, CSE1L, EXOC5, SHPRH, SLC35F1, TMEM35A, ARIH2, LRP8, EFHD2, EFNB2, AFDN, IGFBPL1, POU2F1
